NONHSAG039757
Homo sapiens, miEAA, NPInter mature

microRNAs (2):
hsa-miR-485-3p, hsa-miR-6884-5p
